# ABalppapa

Organism: Caenorhabditis elegans
Source: WormBase anatomy annotations

embryonic cell

Genes expressed here (6):
- cnd-1 (Neurogenic differentiation factor 1): WBPaper00040986; WBPaper00031983
- egl-18 (Putative transcription factor egl-18): WBPaper00004833
- elt-6 (Transcription factor elt-6): WBPaper00040986; WBPaper00004833
- hcp-3 (Histone H3-like centromeric protein hcp-3): uncertain, WBPaper00005281
- hlh-2 (Helix-loop-helix protein hlh-2): WBPaper00002826
- pes-1 (Forkhead box protein pes-1): WBPaper00001926

Genes expressed here: WBPaper00040986 (23):
- F21D5.9 (C2H2-type domain-containing protein)
- die-1 (C2H2-type domain-containing protein)
- dhhc-10 (Palmitoyltransferase)
- ceh-41 (Homeobox domain-containing protein)
- egl-27 (Egg-laying defective protein 27;GATA-type domain-containing protein)
- C50F7.5 (Basic proline-rich protein)
- gadr-1 (pseudo)
- R144.3 (C2H2-type domain-containing protein)
- pbrm-1 (Bromo domain-containing protein;HMG box domain-containing protein)
- dsl-1 (Delta-like protein dsl-1)
- saeg-2 (Suppressor of activated egl-4 protein 2)
- eor-1 (C2H2-type domain-containing protein;Zinc finger protein)
- lin-26 (Transcription factor lin-26)
- myrf-2 (Myelin regulatory factor homolog 2, N-terminal)
- swsn-7 (ARID domain-containing protein;SWI/SNF chromatin remodeling complex subunit swsn-7)
- madf-10 (MADF domain-containing protein)
- cdc-5L (Cell division cycle 5-like protein)
- C25D7.10 (TPT domain-containing protein)
- sdz-28 (BTB domain-containing protein)
- ceh-43 (Homeobox domain-containing protein;Homeobox protein ceh-43)
- moe-3 (CCCH-type zinc finger protein moe-3)
- T22C8.3 (C2H2-type domain-containing protein)
- ceh-21 (Homeobox protein ceh-21)

Identifier: WBbt:0005846
Parent terms: is a embryonic cell
